Organism: Homo sapiens
Source: TFLink, small- and large-scale evidence

Targets (930):
ABCA7, ABCB6, ABCB9, ABHD5, ACACB, ACBD6, ACCS, ACE, ACO2, ACOT12, ACOT7, ACTB, ACTN3, ADAT3, ADGRG7, ADPRS, AGAP3, AGFG2, AHNAK2, AHR, AIDA, AKAP9, AKT2, ALB, ALDH5A1,
ALKBH1, AMBRA1, ANKRD29, ANKRD44, ANKS4B, ANO10, ANXA2, ANXA2R, AP4B1, AP5S1, APH1A, APOBEC3G, AR, ARAP1, AREL1, ARHGEF1, ARHGEF16, ARHGEF37, ARID3A, ARID4A, ARIH2, ARL14EP, ARL15, ARL6IP4, ARMH4,
ASAP1, ASCC3, ASDURF, ASF1B, ASNSD1, ATF4, ATG101, ATG2A, ATG3, ATP13A3, ATP2B4, ATP5F1D, ATP5MC2, ATP6V0D1, ATP8B3, ATXN7L1, ATXN7L3B, AUP1, AURKA, BANP, BBC3, BBOF1, BCAS4, BCCIP, BCS1L,
BICD1, BLTP1, BOLA1, BRD10, BRD3OS, BROX, BSG, BTBD1, BTBD7, BUB1B, BZW2, C10orf143, C11orf24, C11orf71, C11orf98, C12orf57, C17orf75, C19orf48P, C19orf67, C2CD5, C3orf86P, C8G, C9orf43, CACTIN, CACYBP,
CALM1, CALM2, CALM3, CALY, CARF, CASP4, CATSPERD, CBLL1, CC2D1B, CCDC106, CCDC159, CCDC18, CCDC30, CCDC59, CCDC69, CCNA2, CCNB2, CCNL1, CCT7, CD209, CD46, CD70, CDADC1, CDC25B, CDC25C,
CDC42BPG, CDC7, CDIPT, CDK13, CDKL3, CEP131, CEPT1, CFAP184, CFAP20, CFAP61, CFAP77, CFL1, CHKA, CHMP3, CHPT1, CHRAC1, CHST12, CIB2, CIPC, CIRBP, CITED2, CKLF, CKLF-CMTM1, CLASP1, CLP1,
CLPTM1, CLUL1, CNBD1, CNNM3, CNOT4, CNPPD1, CNTN3, COL19A1, COL8A2, COPS4, COPS5, COPS9, COX16, COX19, COX20, COX5B, COX7A2, CPEB3, CPPED1, CPSF4, CREB1, CREB3, CRKL, CRTC1, CRYZL1,
CSKMT, CSMD1, CSNK1A1, CSNK2A1, CSPP1, CSTF1, CTDSP1, CTNND1, CUL4A, CWC25, CXXC5, CYLD, DBP, DCLRE1B, DCTN5, DCTN6, DCUN1D2, DCUN1D5, DDX46, DENND4B, DEPDC4, DEPDC5, DERL1, DET1, DGKA,
DLST, DNAH7, DNAI4, DNAJB2, DNAJB4, DNAJB6, DNAJC22, DNAJC7, DNM1L, DNMT1, DOCK6, DPH1, DPM2, DPP3, DPY19L4, DRAM1, DRAM2, DRG2, DSP, DTNA, DUSP22, DVL2, DVL3, DYNLT4, DYRK1A,
EARS2, EBF1, EEF1AKMT2, EEF2, EFHB, EGR1, EHBP1, EHD1, EHMT1, EIF2B3, EIF3D, EIF3H, EIF4A2, ELP2, ELP4, EML3, EPM2AIP1, ERCC1, ERLIN2, ERN1, ERO1B, ESCO2, EXOC2, EXOC8, EXOSC9,
EZH2, FAH, FAM114A1, FAM13B, FAN1, FANCD2, FBXL15, FBXL17, FBXL3, FBXL5, FBXW5, FCF1, FCHSD2, FES, FGL1, FIRRM, FMN2, FNBP4, FOXP1, FOXP2, FRY, FSCN1, FTL, FUT6, FXN,
FZD1, G3BP1, GAB1, GADD45B, GALK1, GANC, GATC, GCHFR, GCNT1, GEMIN6, GFAP, GFI1, GINS3, GJB7, GLIPR2, GLUL, GMEB2, GMFB, GMPR, GNE, GPR137, GSDMD, GSTT4, GTF2A1, GTF2H4,
GTPBP10, H1-10, H1-3, H1-5, H2AC11, H2AC20, H2AC21, H2AZ1, H2BC11, H2BC21, H2BC5, H2BC9, H3-3A, H3C1, H4C1, H6PD, HADHA, HADHB, HBB, HDAC11, HDAC4, HDDC3, HDGF, HEATR5A, HECTD4,
HES6, HEXA, HEXD, HEXIM1, HEXIM2, HIF1AN, HMGA1, HMGB1, HMGB2, HMGXB4, HNRNPH1, HNRNPLL, HOOK2, HPN, HPS1, HSF4, ID2, IDH3A, IER5, IGFLR1, IKZF4, IL2RB, IL40, ILK, IMMP1L,
ING3, INO80, INPPL1, INTS9, IRF2BP1, IRF9, IRGC, ISY1, JADE1, JAZF1, JOSD1, JRK, JUNB, JUND, KAT14, KCMF1, KDM1A, KDM5B, KDM8, KIAA0232, KIAA0753, KIFC3, KLC2, KLF1, KLF15,
KLF6, KLHDC10, KLHDC3, KLHL22, KLK3, KLKB1, KMT2E, KMT5C, KPNA1, KPNA6, KRAS, KRTAP1-1, KRTAP4-1, KXD1, LACTB, LAMP1, LAMTOR1, LARP1, LARP7, LASP1, LBHD1, LCN9, LDLRAP1, LGALS12, LIPA,
LIPT1, LLPH, LONP1, LRBA, LRFN3, LRP12, LRRC47, LSM8, LUC7L3, LZTR1, MADCAM1, MADD, MAEA, MAGT1, MAN1A1, MAP3K11, MAP4K2, MARK4, MARS1, MAST3, MBD1, MCU, MED13L, MEF2D, MELTF,
MEPCE, METTL14, METTL18, METTL25, METTL8, MGAT1, MIB2, MIDN, MIF4GD, MIPEP, MKNK2, MLH1, MLLT6, MLST8, MON1B, MPHOSPH9, MPPE1, MROH6, MRPL12, MRPL53, MRPL9, MRPS15, MRPS23, MRPS33, MT-ATP6,
MT-CO3, MT-ND4, MT-ND4L, MTHFSD, MTRFR, MUCL1, MYB, MYCBP, MYCBPAP, MYL6, MYLIP, MYO1D, MYO5A, MYRFL, MYZAP, NACC1, NCBP3, NCOR2, NDC1, NDUFA3, NDUFA5, NDUFA6, NDUFB1, NDUFB7, NFATC3,
NFE2, NFIA, NFX1, NFYB, NHERF1, NIBAN2, NIPAL3, NKAPL, NKIRAS1, NLRX1, NMT2, NNT, NOP56, NPAS4, NPW, NR3C1, NRDC, NRL, NSMCE1, NUMA1, NUP153, NUP42, NXF1, ODF2L, OGFOD2,
OGFOD3, OGG1, OR51I2, ORC6, OSBPL2, OSBPL8, OTUB1, P3H2, PABPC1, PABPC4, PAK4, PALB2, PALM3, PARP1, PAXBP1, PCBP1, PCBP2, PCGF3, PCID2, PCIF1, PCNX3, PDCD2L, PDE4A, PDLIM7, PEA15,
PEF1, PET117, PEX1, PEX13, PEX14, PEX16, PGPEP1, PHF12, PHF5A, PHLPP2, PHTF1, PHYHD1, PI16, PI4KA, PIGBOS1, PINK1, PIP4K2B, PIP5K1B, PISD, PITPNM1, PKN2, PLA2G15, PLA2G6, PLAGL2, PLB1,
PLEKHA2, PLEKHG1, PLEKHG2, PLS3, PNPLA6, POC1B, POC1B-GALNT4, POFUT1, POLA1, POLDIP3, POLE, POLE3, POLR2A, POLR2C, POLR2D, POMT1, PPIL4, PPP1R12B, PPP2R3C, PPP2R5A, PPP2R5B, PPP3CA, PPP4R3A, PPP4R3B, PPP5D1P,
PRADC1, PRC1, PRDX1, PRDX2, PRDX5, PRICKLE4, PRKAG1, PRKAR2A, PRKCH, PRMT2IP, PRORP, PRPF18, PRPSAP1, PSCA, PSD, PSMA1, PSMA3, PSMC6, PSMD3, PSMD8, PTCD1, PTPN11, PTPN12, PUF60, PUS10,
PYCR2, PYM1, RAB23, RAB27A, RABGGTA, RAD51, RAD54L, RAD9A, RAF1, RANBP9, RAP1GAP, RBFOX3, RBM12B, RBM22, RBM25, RBM28, RBM48, RBSN, RCN2, RCOR1, RELA, RETREG2, RFESD, RHBDF1, RHBDL1,
RHOF, RIF1, RILP, RIMBP3, RNASEH2A, RNF26, ROM1, RPA1, RPL10, RPL15, RPL18, RPL22, RPL26, RPL27A, RPL28, RPL3, RPL36, RPL41, RPL7L1, RPL8, RPLP0, RPS12, RPS14, RPS15, RPS15A,
RPS18, RPS20, RPS25, RPS4X, RPS6, RPS7, RPS9, RRP12, RRP8, RSRC1, RSRP1, RTCA, RUFY1, RUNX1T1, RWDD1, S100PBP, SAE1, SAMHD1, SAXO5, SAXO6, SCAF11, SCAMP4, SCYL2, SCYL3, SDCBP,
SDE2, SEC11A, SEC14L1, SEC31A, SECISBP2, SECTM1, SEH1L, SEPHS1, SERTAD3, SF1, SF3A3, SFXN5, SGIP1, SH2B1, SH3BP2, SH3D19, SHFL, SIAE, SIAH2, SIDT2, SIKE1, SIPA1, SIX1, SKAP2, SLBP,
SLC12A9, SLC14A1, SLC1A5, SLC22A16, SLC25A42, SLC2A1, SLC35A5, SLC35F5, SLC38A10, SLC38A9, SLC39A6, SLC3A2, SLC41A1, SLC44A1, SLC4A1, SLC4A2, SLC75A1, SLC9A1, SLC9D1, SLFN13, SLTM, SMARCC2, SMARCD1, SMC5, SMG1,
SNAP29, SNF8, SNRNP48, SNRPA1, SNRPB2, SNRPC, SNX14, SNX18, SORBS1, SOS1, SPATA2, SPHK2, SPOCD1, SPPL2A, SPRTN, SPTB, SPTLC1, SRPK1, SRPRB, SRRM1, SRRM2, SRRM3, SRSF11, SRSF3, SRSF6,
SRSF7, SRXN1, SSBP4, ST3GAL4, ST6GALNAC6, STAT1, STK35, STK4, STOM, STPG1, STT3B, SUMO3, SUSD1, SWSAP1, SYCP2, TAF10, TAF1D, TAF3, TAF4, TAF5, TAF5L, TAOK3, TBC1D10A, TBC1D10B, TBC1D14,
TBPL1, TCAF1, TCEA1, TCF12, TDH, TEX2, TFF1, TFIP11, TFRC, THOP1, THRA, TIFAB, TIGD1, TIMM10, TJP1, TK2, TKT, TLN1, TMC6, TMED5, TMEM138, TMEM151A, TMEM167B, TMEM184C, TMEM41B,
TMEM87A, TMEM87B, TMEM8B, TNFRSF14, TNFRSF4, TNKS2, TNPO2, TNRC6C, TOMM22, TOR1AIP1, TP53INP1, TPRN, TRA2B, TRAF3IP3, TRAPPC10, TRAPPC4, TRIAP1, TRIB3, TRIM11, TRIM25, TRIM41, TRMT1, TRMT112, TROAP, TRPM2,
TSACC, TSGA10, TSPOAP1, TTC38, TTI2, TTLL5, TUBA1C, TUBA4A, TUBB4B, TUT4, TXN, TYW2, U2SURP, UBAP2L, UBB, UBC, UBE2B, UBE2D3, UBE2G2, UBE2I, UBE2J2, UBE2T, UBE2Z, UBFD1, UCP2,
UNC79, UQCC2, UQCC3, UQCC4, URB2, UROS, USB1, USP21, USP24, USP25, USP31, USP35, USP7, USPL1, VAMP4, VEGFC, VGLL3, VPS13B, VPS13D, VPS28, VPS35, VPS37C, VPS37D, VPS39, VPS52,
VWA7, WARS1, WASL, WDR19, WDR25, WDR81, WEE1, WFDC2, WIZ, WSB1, XBP1, XPO1, XPO5, XTBD1, YAF2, YARS1, YIPF1, YPEL4, ZBED4, ZBTB11, ZBTB35, ZBTB4, ZBTB45, ZC3H15, ZC3H4,
ZC3H6, ZCCHC4, ZCWPW1, ZDHHC12, ZDHHC24, ZDHHC7, ZFAND2B, ZMIZ2, ZNF142, ZNF148, ZNF169, ZNF19, ZNF202, ZNF207, ZNF234, ZNF251, ZNF274, ZNF280D, ZNF319, ZNF394, ZNF432, ZNF516, ZNF518A, ZNF580, ZNF598,
ZNF606, ZNF672, ZNF787, ZNF837, ZNHIT3

Transcription factor: NCOA4 (nuclear receptor coactivator 4)
